ZRANB2-AS1
Homo sapiens, Enrichr library lncHUB lncRNA Co-Expression

Set type: genes whose expression correlates most with the named gene across public RNA-seq samples
Resource: https://amp.pharm.mssm.edu/lnchub/

Genes (100):
- SREK1 (splicing regulatory glutamic acid and lysine rich protein 1)
- PRP4K (pre-mRNA processing factor kinase PRP4K)
- RAPGEF6 (Rap guanine nucleotide exchange factor 6)
- BTAF1 (B-TFIID TATA-box binding protein associated factor 1)
- CCDC18 (coiled-coil domain containing 18)
- RBM26 (RNA binding motif protein 26)
- ZNF207 (zinc finger protein 207)
- TRMT13 (tRNA methyltransferase 13)
- PRDM10 (PR/SET domain 10)
- PIKFYVE (phosphoinositide kinase, FYVE-type zinc finger containing)
- RNPC3 (RNA binding region (RNP1, RRM) containing 3)
- DDX17 (DEAD-box helicase 17)
- MYSM1 (Myb like, SWIRM and MPN domains 1)
- USP24 (ubiquitin specific peptidase 24)
- CCDC66 (coiled-coil domain containing 66)
- S100PBP (S100P binding protein)
- PRPF38B (pre-mRNA processing factor 38B)
- SRRM2 (serine/arginine repetitive matrix 2)
- ZMYM6 (zinc finger MYM-type containing 6)
- ZGRF1 (zinc finger GRF-type containing 1)
- NR2C2 (nuclear receptor subfamily 2 group C member 2)
- MIS18BP1 (MIS18 binding protein 1)
- ZFC3H1 (zinc finger C3H1-type containing)
- AGO4 (argonaute RISC component 4)
- CEP192 (centrosomal protein 192)
- TSSK4 (testis specific serine kinase 4)
- MGA (MAX dimerization protein MGA)
- ATAD2B (ATPase family AAA domain containing 2B)
- RBBP6 (RB binding protein 6, ubiquitin ligase)
- INO80D (INO80 complex subunit D)
- ABHD18 (abhydrolase domain containing 18)
- CYB5R5 (cytochrome b5 reductase 5 (putative))
- FNBP4 (formin binding protein 4)
- FANCM (FA complementation group M)
- RBM12B (RNA binding motif protein 12B)
- ZBTB11 (zinc finger and BTB domain containing 11)
- SRSF11 (serine and arginine rich splicing factor 11)
- SHPRH (SNF2 histone linker PHD RING helicase)
- TMEM161B (transmembrane protein 161B)
- ANKHD1 (ankyrin repeat and KH domain containing 1)
- ANKRD28 (ankyrin repeat domain 28)
- ARID1B (AT-rich interaction domain 1B)
- SF3B1 (splicing factor 3b subunit 1)
- PNISR (PNN interacting serine and arginine rich protein)
- ZNF141 (zinc finger protein 141)
- ZNF169 (zinc finger protein 169)
- TPP2 (tripeptidyl peptidase 2)
- TCERG1 (transcription elongation regulator 1)
- FAM76B (family with sequence similarity 76 member B)
- CENPC (centromere protein C)
- PHIP (PHIP subunit of CUL4-Ring ligase complex)
- FUBP1 (far upstream element binding protein 1)
- RFX7 (regulatory factor X7)
- AGO3 (argonaute RISC catalytic component 3)
- HNRNPH1 (heterogeneous nuclear ribonucleoprotein H1)
- TCEANC2 (transcription elongation factor A N-terminal and central domain containing 2)
- CTDSPL2 (CTD small phosphatase like 2)
- USP34 (ubiquitin specific peptidase 34)
- ELF2 (E74 like ETS transcription factor 2)
- MLLT10 (MLLT10 histone lysine methyltransferase DOT1L cofactor)
- USP15 (ubiquitin specific peptidase 15)
- BDP1 (BDP1 general transcription factor IIIB subunit)
- ATAD5 (ATPase family AAA domain containing 5)
- SMG1 (SMG1 nonsense mediated mRNA decay associated PI3K related kinase)
- NAA16 (N-alpha-acetyltransferase 16, NatA auxiliary subunit)
- HELZ (helicase with zinc finger)
- SLC35E2A (solute carrier family 35 member E2A (pseudogene))
- BOD1L1 (biorientation of chromosomes in cell division 1 like 1)
- PAN3 (poly(A) specific ribonuclease subunit PAN3)
- CEP152 (centrosomal protein 152)
- ZMYM1 (zinc finger MYM-type containing 1)
- SRSF10 (serine and arginine rich splicing factor 10)
- OGT (O-linked N-acetylglucosamine (GlcNAc) transferase)
- CASP8AP2 (caspase 8 associated protein 2)
- NPAT (nuclear protein, coactivator of histone transcription)
- SON (SON DNA and RNA binding protein)
- TYW5 (tRNA-yW synthesizing protein 5)
- ZNF550 (zinc finger protein 550)
- ZNF354B (zinc finger protein 354B)
- NKTR (natural killer cell triggering receptor)
- CARF (calcium responsive transcription factor)
- TUT4 (terminal uridylyl transferase 4)
- ZNF81 (zinc finger protein 81)
- ZNF326 (zinc finger protein 326)
- ZNF644 (zinc finger protein 644)
- PMS1 (PMS1 homolog 1, mismatch repair system component)
- PKD2L2 (polycystin 2 like 2, transient receptor potential cation channel)
- ZNF808 (zinc finger protein 808)
- ZNF852 (zinc finger protein 852)
- CEP295 (centrosomal protein 295)
- RBM25 (RNA binding motif protein 25)
- MPHOSPH9 (M-phase phosphoprotein 9)
- EBLN2 (endogenous Bornavirus like nucleoprotein 2)
- ZRANB2 (zinc finger RANBP2-type containing 2)
- RPAP2 (RNA polymerase II associated protein 2)
- CNTRL (centriolin)
- PPIP5K2 (diphosphoinositol pentakisphosphate kinase 2)
- DHX15 (DEAH-box helicase 15)
- BPTF (bromodomain PHD finger transcription factor)
- PBRM1 (polybromo 1)
